PTH (Homo sapiens): relations recorded in curated interaction databases

PTH interacts with ARFGEF3 (BioGRID) [PMID 11551928]; ARRB2 (BioGRID) [PMID 17620599]; ASPH (IntAct/BioGRID) [PMID 32296183]; ATF1 (BioGRID) [PMID 25192599]; BAG6 (IntAct/BioGRID/HPRD) [PMID 16169070]; CRYAA (BioGRID) [PMID 24453475]; FANCD2 (BioGRID) [PMID 31180492]; FBXO7 (BioGRID) [PMID 27503909]; FEZ1 (IntAct/BioGRID/HPRD) [PMID 16169070]; FUS (BioGRID) [PMID 25192599]; MEP1A (BioGRID/HPRD) [PMID 11278902]; METTL14 (BioGRID) [PMID 29507755]; METTL3 (BioGRID) [PMID 29507755]; MYC (BioGRID) [PMID 35013218]; NGB (BioGRID) [PMID 31405213]; PTH1R (IntAct/BioGRID/HPRD) [PMID 9108031, 19674967]; PTH2R (BioGRID/HPRD) [PMID 9482662]; PTHLH (IntAct) [PMID 19674967]; TP53 (BioGRID) [PMID 32807901]; WTAP (BioGRID) [PMID 29507755].
PTH is in a complex with LRP6 (CORUM) [PMID 18981475]; PTH1R (CORUM) [PMID 18981475].